Factor: Usp16 (ubiquitin specific peptidase 16)
Species: Mus musculus
Database: ChIP-Atlas target genes
Method: ChIP-seq peaks within 1 kb of the transcription start site, averaged over public experiments; at most 1,000 genes are listed

Genes ranked by mean peak score (1000):
Asmt, Crebzf, Oasl1, Dynll1, Bbs2, Ccdc107, Fyco1, Commd1, Mrpl44, Sspn, Med16, Drg2, Cdk12, Sfi1, Banp, Med6, Commd8, Dffb, Cep104, Proser1, Nhlrc3, Denr, Qrich1, Lipe, Parp2,
Psmb2, Plekhg1, Usp31, Dcp1a, Mettl14, Ptcd2, Mrps27, Rptor, Pgk1, Cenpu, Atf6, Ap1g1, Snx17, Eif2b4, Rbm39, Rpl22, Ube2j2, Zfp668, Eif4a3, Gpx8, Mrpl19, Mrpl21, Ighmbp2, Riok1, Cage1,
Eapp, Styxl1, Mdh2, Awat2, Cpsf1, Spmip6, Mrpl39, Vmn2r4, Psmd5, Zbtb40, Tbcd, Pex3, Adat2, Phf12, Dnajc16, Oga, Cmc2, Cenpn, Spink10, Fbxo38, Ccdc57, Cdk5rap1, Tsfm, Zscan22, Ppp4r3b,
Ndufs7, Med23, Atxn7l2, Acsf3, Zcwpw2, Mob1a, Azi2, Opa1, Usp30, Acp2, Trp53rkb, Slx4ip, Mkks, Ankfy1, Ttc14, Wdr77, Rps12, Atp5pb, Lamp1, Nup54, Api5, Sec13, Atg101, Srek1ip1, Rbbp5,
Cwc27, Mrpl30, Mitd1, Stx16, Rraga, Cct8, Srp19, Dynlt2a2, Dynlt2a3, Ddx41, Ermardl2, Ints10, Mtg1, Hyal2, Snrnp200, 1810024B03Rik, Snrnp27, Ndufs3, Kbtbd4, Nuf2, Prkcsh, Odad3, Scrib, Tmem101, Ppil4,
Mapk14, Mkrn3, Chmp6, Polr1has, Polr1h, Psmd3, 5730455P16Rik, Rps3a1, Mrpl3, Kctd5, Krr1, Yars1, S100pbp, Haspin, Cenps, Snrpa1, Wdr25, Wars1, Uspl1, Lrriq3, Fpgt, Fra10ac1, Dnttip2, Sdad1, Fam149b,
Ecd, Rrp15, Kdm1a, Mrps31, Tcte3, Rbm26, Ermard, Cdk5rap2, Ercc6l2, Npas4, Vps13d, Utp3, Frg1, Gorasp2, Rab5if, Nudt15, Yipf2, Ttc4, Timm29, Trp53rka, Fitm2, Abhd18, Ptpn21, Slc9a1, Dmap1,
Trap1, Ppip5k2, Gin1, Uchl5, Ro60, Dus1l, Nme1, Nfat5, Cdiptos, Cdipt, Kansl3, Zfp560, Cdc16, Rps7, Rpl27, Nudt1, Mrpl12, Dhx16, Naa35, Top3b, Ncbp2, Ncbp2as2, Rps29, Rbm34, Polr2a,
Dpy19l4, Mtmr10, Por, Rps19, Rpl3, Ints4, Dcaf10, Snx12, Clcn7, Tyw3, Ndufb5, Mrpl47, Ermardl1, Cryz, Adnp, Ccdc124, Puf60, Asah1, Morf4l1, Get1, Mrpl20, Aasdh, Ddhd2, Mterf1a, Aaas,
Mettl9, Lemd2, Fam8a1, Psmg3, Spout1, Pxk, Nsa2, Gfm2, Rpl26, Cstf2t, Snrpc, Klhl20, Exoc2, Slc39a3, Supt5, Sec23ip, Stag3, Gpc2, Tatdn3, Nsl1, Agk, Sphk2, Rpl18, Mrpl1, Clptm1,
Ranbp2, Rab33b, Ankle2, Vps51, Slc39a13, Mrps18c, Iqch, Hspa4, Helq, Aagab, Pole3, Pold3, Adgrv1, 4933430I17Rik, Ndufaf1, Coq9, Ciapin1, Cacng2, Snrpd3, Rpl9, Nsfl1c, Lias, Knl1, Gucd1, Nvl,
Sepsecs, Anapc10, Abce1, Dhx33, Rilp, Klhdc4, G3bp1, Fam53c, Tas1r1, Sugct, Nol9, Mplkip, Mettl25, Ccdc59, St3gal2, Ift46, Wasl, Mfsd8, Eif5, Thoc1, Taco1, Bzw1, Dus2, Ddx28, Nudt9,
Dnajc11, Gpatch8, Cep63, Anapc13, Ube2d3, Pcid2, Cul4a, Ifrd2, Gpn3, Fam216a, Ybey, Mcm3ap, Tbc1d19, Gtf3c3, Ddx56, Fbxw8, Taf15, Stx18, Mrpl9, Atp6v1h, Amdhd2, Akirin1, Tmed2, Gtf2f2, Fadd,
C87436, Btbd8, Blmh, Rpl12, Rint1, Prpf4, N4bp2l2, Lrsam1, Kmt2d, Cdc26, Farsa, Snx27, Smg8, Ccdc91, Brf2, Arf3, 9430015G10Rik, Fut10, Nup133, Ncbp3, Chordc1, Slc25a11, Rnf167, Psmf1, Polr3b,
Hspa5, Gtpbp4, Etnk1, Champ1, Snrpb2, Map3k7, Map1lc3b, Gne, Fam227b, Epn1, Dtwd1, Tmco1, Coq2, Wdr31, Txnl4b, Snx18, Sdhaf3, Dhx38, Fubp1, Faf1, Etfbkmt, Dnajb4, Zc3h10, Taf11, Hemk1,
Cox5a, Gtf2b, Edc4, Nsun3, Cnot1, Zzz3, Tefm, Raf1, Cox6c, Atp5f1e, Them4, Ddx23, Cltc, Xtbd1, Sar1b, Rgl2, Ssbp1, Mtrex, Mphosph10, Mcee, Exosc10, Dhx29, Unk, Chlsn, Vps25,
Ndufaf5, Ndufa12, Esf1, Atf7, Wdr45b, Wdr27, Ppp2r5b, Mpp2, 1600012H06Rik, Scamp5, Dync1i2, Pradc1, Cct7, Mtf2, Gm6871, Tnfaip1, Stat3, Smndc1, Ift20, Rpl38, Rbm25, Rad23a, Golga4, Tars2, Prdx1,
Ints12, Gstcd, Gid8, Dido1, Zcchc4, Rrp1, Ndufab1, Vamp1, Cox7a2, Cipc, Rpl34-ps1, Rpl34, Cdk7, Zc3h18, Sass6, Zranb2, Tsnax, Rtcb, Rbsn, Ep400, Stau1, Psph, Nup153, Cct6a, Sec22b,
Dpp9, Tmem242, H3c7, Diaph1, Arl14ep, Josd2, Ctnna3, Med27, Maz, Clptm1l, Bod1, Naa60, Mterf1b, Rab1a, Exosc6, Bms1, Rnf166, Ctu2, Btbd10, Polr2j, Lsm11, Lamtor5, Cstf1, Commd2, Aurka,
H4c12, Alkbh3, Rpl5, Tmem183a, Rad54l2, Ptcd1, Dot1l, Cpsf4, Aurkaip1, Tcea1, Mnat1, Klhl18, Kif9, Ikzf5, H4c14, Mtrnr2l7, Dapk3, Ap2m1, Acadsb, Tgfbrap1, Rdm1, Hbs1l, Atg16l2, AI597479, Idh1,
Calm1, Thumpd3, Creld2, Alg12, Ccnl1, Wdr36, Tsen15, Slmap, Mff, Dffa, Sf3b2, Lig4, Impact, Edem2, Chchd1, Cep350, Abhd13, Snapin, Mrpl58, Ube3c, Smn1, Ppp1r12b, Pcbp2, Mtbp, Mrpl13,
Alyref2, Tpp2, Nme6, Dstyk, Cycs, Atp9b, Adrm1, Slc35b4, Max, Ino80, Dlst, Rpl29, Nmt1, Mpp7, Mkrn2, Cradd, Cops8, Birc6, U2surp, Tmem260, Rita1, Rbl2, Gatb, Drg1, Ddx54,
Crebl2, Slc35e1, Znfx1, Hacd2, Fam193a, Nup85, Leng8, Kif2c, Guf1, Ddx55, Ankrd13c, Galk2, Cops2, Ndufa9, Hdgf, Eif3f, Adpgk, Ssna1, Anapc2, Supv3l1, Pa2g4, Nat10, Cenpt, Usp48, Ttc13,
Tsnaxip1, Tmem115, Ranbp10, Rab5b, Mrps35, Mrps15, Arv1, Vamp4, M6pr, Dhx30, Caap1, Rbm22, Lonp1, H2ac19, H2ac18, Ccnt2, Catsperd, Arl8b, Zfp189, Wdr24, Tomm70a, Slc17a5, Noc4l, Mrpl50, Mob4,
Ddx51, Colgalt1, Ark2n, Tmem129, Timm13, Tacc3, Gpatch3, Fmc1, Atad5, Tubgcp6, Lrrc59, Gsk3a, Vps72, Susd6, Polg2, Epg5, Eif4e2, Xrra1, Spcs2, Sharpin, Maf1, Dut, Ccar2, Rbm17, Ddost,
Bicd2, Vta1, Irak2, Chmp2a, Zfc3h1, Thap2, Nutf2, Dohh, Cnot10, Cdk11b, Ccdc126, Utp25, Uhrf2, Tex14, Palb2, Ormdl3, Lcmt2, Kdm5b, H4c17, Dctn5, Ap4e1, Mapda, Tssk6, Supt4a, Sugp1,
Rpp30, Pyroxd1, Prrg2, Nosip, Ndufa13, Mrps25, Mnt, Mbtps1, Mau2, Map2k4, Dgat1, Btrc, Wdr59, Slc33a1, Polr2e, Gtpbp10, Ufl1, Slc35a3, Mycbp, Man1b1, Bod1l, Ift56, Srrm2, Rad1, Psmd7,
Nol12, H4c4, Brix1, Zdhhc1, Psmb5, Map7d1, Dnajc7, Cbr4, Brd3, Wdr4, Pfdn5, Zbtb11, Uchl1, Ubqln4, Tmed9, Serbp1, Rpl36, Nmnat1, Naf1, Mms22l, Lzic, Lamtor2, Ddx52, Sod2, Smu1,
Rexo2, Ptdss1, Polq, Mterf3, Kmt2a, Cog2, Ube2d2a, Slc35e2, Cfap298, Cc2d1a, Brme1, Xpnpep3, Tmem68, Tgs1, Tcf3, St13, Ddx42, Ccdc47, Atg16l1, Arih1, Tab1, Supt7l, Slc4a1ap, BC004004, Wrnip1,
Tfip11, Qtrt2, Psmd11, Pemt, Mettl18, Map2k5, Jtb, Hsph1, Hlf, Gspt1, Golga1, Ggact, Ccdc191, BC055324, Zcchc14, Tial1, Thap1, Spg11, Dhodh, Adprs, Aar2, Zfp882, Stt3a, Rnmt, Mtif2,
Mrps33, Mims1, Dimt1, Clcn3, Zfp874b, Terf2, Smim10l1, Saraf, Mterf4, Mrps22, Med4, Hus1b, Dhrs13, Chchd6, Cct4, Ascc3, Tmem179b, Taf9, Shprh, Rad17, Phf13, Mtmr9, Gins3, Fbxl18, C1qbp,
Ak6, Xpot, Wdr70, Syn3, Rpp38, Rnf20, Rap2a, Hsf1, Coq5, Bop1, Matcap2, Vcpip1, Nol7, Mrps14, Erdr1x, Atl2, Znhit3, Trappc8, Mia2, Madd, 1110004F10Rik, Snapc5, Rpgrip1l, Ptpn4, Nedd8,
Miga2, Gmpr2, Fto, Ddx19b, Cdt1, Washc5, Ube2g2, Tsacc, Tpr, Stk16, Spdye4b, Rbak, Polk, Pnpla6, Odr4, Nsmce2, Ift22, Glb1l, Chmp4b, Cert1, Cct3, BC031181, B230219D22Rik, Ahcyl1, Zfyve19,
Zdhhc3, Rad18, Polr1b, H3c2, Exosc7, Dph1, Dnajc17, Zer1, Trub2, Trmu, Tpgs1, Pstk, Pigc, Nudt13, Chchd2, Abcc5, 4930558K02Rik, Zfp846, Ubxn1, Timm44, Timm10, Rnf7, Preb, Nelfa, Hmgxb4,
Fancd2, Emc3, Rfc4, Ndufaf4, Haus1, Phaf1, Calcoco1, Tst, Snx5, Snupn, Mpst, Mgme1, Eml6, Zfp672, Zcchc8, Sh3bp5l, Sf3a3, Rps20, Psma1, Mrps18a, Gtf2h2, Ciao2a, Atg4c, Aggf1, Zfp609,
Sumf2, Rnf141, Rlf, Mvk, Mrps2, Mrm3, Mmab, Hsbp1, Gpr108, Glod4, Dis3l2, Cep295, Capn15, Zmym6, Zfp768, Usp5, Tubgcp5, Sppl2a, Mettl25b, Rbms2, Naxd, Mecr, Man2b2, Ptprf, Isg20l2,
Golga3, Csrnp2, Cdca3, Pierce2, Ccpg1, Ankhd1, Uqcrh, Lrrc41, Atp5mc2, Atg12, Ap3s1, Zranb1, Zfp637, Wdpcp, Vps50, Tfeb, Sys1, Plag1, Nol11, Mdh1, Lsg1, Herc1, H4f16, Epc1, Emc7,
Eef1ece2, Eef1akmt4, Crbn, Alg3, Adgrl1, Abca14, Ywhaq, Wtap, Tex2, Snw1, Slc30a5, Mmachc, Dad1, Ccdc163, Akap11, Abhd4, Ift54, Tomm22, Rps28, Rps27a, Rars2, Rad54l, Orc3, Ndufa7, Micos10,
H4c3, Gtpbp2, Gmcl1, Fam133b, Clhc1, Chuk, Atp6v0a1, Zc3h15, Uqcrc1, Taok3, Phrf1, Nop16, Higd2a, Fam20b, Dus4l, Cuedc2, Cog5, Zmpste24, Zfp963, Tmtc3, Pigu, Parpbp, Nup37, H4c18, Dpp8,
Coa8, Cep290, Camk1g, Bag5, Yod1, Wdfy2, Ttll5, Pabpc1, Lgals8, Erg28, Cfap97, Zbtb45, Zbtb22, Taf3, Rubcn, Rpn2, Mroh8, Lrpprc, Eif2s2, Ciao3, Cdc42bpb, Ccdc174, Arid4a, Arhgef1, Tbc1d7
